TRICETIN
Homo sapiens, Probes & Drugs

Targets (18):
- ALDH1A1 (aldehyde dehydrogenase 1 family member A1): biochemical pActivity 4.4
- FTL (ferritin light chain): biochemical pActivity 4.4
- HBB (hemoglobin subunit beta): biochemical pActivity 4.6
- HPGD (15-hydroxyprostaglandin dehydrogenase): biochemical pActivity 4.75
- PTPRS (protein tyrosine phosphatase receptor type S): biochemical pActivity 4.76
- FTO (FTO alpha-ketoglutarate dependent dioxygenase): biochemical pActivity 5.11
- KMT2A (lysine methyltransferase 2A): biochemical pActivity 4.62
- MAPT (microtubule associated protein tau): biochemical pActivity 4.95
- HSD17B10 (hydroxysteroid 17-beta dehydrogenase 10): biochemical pActivity 4.9
- KDM4E (lysine demethylase 4E): biochemical pActivity 5.0
- ALOX15 (arachidonate 15-lipoxygenase): biochemical pActivity 5.6
- CYP3A4 (cytochrome P450 family 3 subfamily A member 4): biochemical pActivity 4.7
- BLM (BLM RecQ like helicase): biochemical pActivity 4.6
- GALK1 (galactokinase 1): biochemical pActivity 4.38
- PIM1 (Pim-1 proto-oncogene, serine/threonine kinase): biochemical pActivity 6.19
- FFP: biochemical pActivity 4.55
- MEN1 (menin 1): biochemical pActivity 4.62
- RECQL (RecQ like helicase): biochemical pActivity 6.15
